normal protein localization to mitotic spindle pole body
Schizosaccharomyces pombe, PomBase single-locus phenotype annotations

A cell phenotype observed in the vegetative growth phase of the life cycle in which the localization of a protein to the mitotic spindle pole body is normal (i.e. indistinguishable from wild type).

Identifier: FYPO:0002967
Synonyms: normal protein localisation to mitotic spindle pole body; normal protein localization to mitotic SPB; normal protein localization to spindle pole body during vegetative growth
Parent terms: is a normal protein localization to spindle pole body
Child terms with annotated genes: normal protein localization to mitotic spindle pole body during interphase (4); normal protein localization to mitotic spindle pole body during mitosis (19)

Genes whose perturbation gives this phenotype (40):
- alp7 (kinetochore-associated protein Alp7): alp7-5A-b (amino_acid_mutation, Not assayed or wild type, microscopy) PMID:24937146
- amo1 (nuclear rim protein Amo1): amo1delta (deletion, microscopy) PMID:15797925
- ank1 (ankyrin repeat-containing protein): ank1delta (deletion, microscopy) PMID:37531259
- bgs1 (primary septum and spore wall linear 1,3-beta-glucan synthase catalytic subunit Bgs1): cps1-12 (unknown, Not assayed or wild type, microscopy) PMID:16096637
- cdc11 (SIN component scaffold protein cdc11): cdc11-A7 (amino_acid_mutation, Not assayed or wild type, microscopy) PMID:40027523; cdc11delta (deletion, microscopy) PMID:11676915; cdc11-123 (amino_acid_mutation, Not assayed or wild type, microscopy) PMID:10805785; 6 more
- cdc14 (SIN component Cdc14): cdc14-118 (amino_acid_mutation, Not assayed or wild type, microscopy) PMID:10805785; cdc14-140 (unknown, Not assayed or wild type, microscopy) PMID:10837231
- cdc15 (F-BAR domain protein Cdc15): cdc15-140 (unknown, Not assayed or wild type, microscopy) PMID:10805785
- cdc16 (two-component GAP Cdc16): cdc16-116 (amino_acid_mutation, Not assayed or wild type, microscopy) PMID:16096637; cdc16-116 (amino_acid_mutation, Not assayed or wild type, microscopy) PMID:10805785; cdc16-116 (amino_acid_mutation, Not assayed or wild type, microscopy) PMID:11950932; 2 more
- cdc3 (profilin): cdc3-124 (amino_acid_mutation, Not assayed or wild type, microscopy) PMID:10459013
- cdc7 (serine/threonine protein kinase SIN pathway Cdc7): cdc7-i10 (partial_amino_acid_deletion, Not assayed or wild type, microscopy) PMID:16096637; cdc7-i10 (partial_amino_acid_deletion, Not assayed or wild type, microscopy) PMID:16325501; cdc7-24 (unknown, Not assayed or wild type, microscopy) PMID:10805785; 3 more
- csi2 (protein Csi2): csi2delta (deletion, microscopy) PMID:25253718
- cut12 (protein Cut12): cut12.s11 (amino_acid_mutation, Not assayed or wild type, microscopy) PMID:23333317
- dis1 (TOG/XMAP215 microtubule plus end tracking polymerase Dis1): dis1-C (partial_amino_acid_deletion, Not assayed or wild type, microscopy) PMID:9078390
- dma1 (mitotic spindle checkpoint ubiquitin ligase Dma1): dma1-6D/E (amino_acid_mutation, Not assayed or wild type, microscopy) PMID:34674264; dma1-6A (amino_acid_mutation, Not assayed or wild type, microscopy) PMID:34674264; dma1-C210H,H212A (amino_acid_mutation, Not assayed or wild type, microscopy) PMID:12479804
- gfh1 (gamma tubulin complex GCP4 subunit Gfh1): gfh1delta (deletion, microscopy) PMID:27053664
- hhp1 (serine/threonine protein kinase (CK1 family) Hhp1): hhp1-L27D (amino_acid_mutation, Not assayed or wild type, microscopy) PMID:29742018; hhp1-1-296 (partial_amino_acid_deletion, Not assayed or wild type, microscopy) PMID:29742018; hhp1-1-280 (partial_amino_acid_deletion, Not assayed or wild type, microscopy) PMID:29742018; 12 more
- hhp2 (serine/threonine protein kinase (CK1 family) Hhp2): hhp2-K41R (amino_acid_mutation, Not assayed or wild type, microscopy) PMID:29742018; hhp2-1-278 (partial_amino_acid_deletion, Not assayed or wild type, microscopy) PMID:29742018; hhp2-1-295 (partial_amino_acid_deletion, Not assayed or wild type, microscopy) PMID:29742018
- ima1 (inner nuclear membrane protein Ima1): ima1delta (deletion, microscopy) PMID:35354597
- ist1 (MVB sorting pathway protein): ist1delta (deletion, microscopy) PMID:37783794
- lem2 (LEM domain nuclear inner membrane protein Heh1/Lem2): lem2-LuC (partial_amino_acid_deletion, Not assayed or wild type, Co-immunoprecipitation experiment) PMID:29292846; lem2-K7R (amino_acid_mutation, Not assayed or wild type, microscopy) PMID:37970674; lem2-deltaC (partial_amino_acid_deletion, Ectopic, microscopy) PMID:35354597; 1 more
- mad2 (mitotic spindle checkpoint protein Mad2): mad2delta (deletion, microscopy) PMID:12186944
- man1 (LEM domain-containing protein Man1): man1delta (deletion, microscopy) PMID:37783794; man1delta (deletion, microscopy) PMID:35354597
- mob1 (Sid2-Mob1 kinase complex regulatory subunit Mob1): mob1-1 (amino_acid_mutation, Overexpression, microscopy) PMID:10837231
- mod21 (gamma tubulin complex GCP5 subunit Mod21): mod21delta (deletion, microscopy) PMID:27053664
- mto1 (gamma tubulin complex linker Mto1): mto1-9A1 (amino_acid_mutation, Not assayed or wild type, microscopy) PMID:19001497; mto1-9A2 (amino_acid_mutation, Not assayed or wild type, microscopy) PMID:19001497
- mzt1 (putative mitotic spindle organizing protein Mzt1): mzt1+ (wild_type, Overexpression, microscopy) PMID:27053664
- nda3 (beta-1 tubulin): nda3-KM311 (amino_acid_mutation, Not assayed or wild type, microscopy) PMID:22119525; nda3-KM311 (amino_acid_mutation, Not assayed or wild type, microscopy) PMID:29742018
- nup132 (nucleoporin, WD repeat Nup132): nup132delta (deletion, microscopy) PMID:37970674
- orb6 (serine/threonine protein kinase Orb6): orb6-25 (unknown, Not assayed or wild type, microscopy) PMID:16325501
- pcp1 (gamma tubulin complex linker, pericentrin/kendrin Pcp1): pcp1(PACT) (partial_amino_acid_deletion, Not assayed or wild type, microscopy) PMID:38985524
- plo1 (Polo kinase Plo1): plo1-K69R (amino_acid_mutation, Not assayed or wild type, microscopy) PMID:12615979; plo1-1-312 (partial_amino_acid_deletion, Not assayed or wild type, microscopy) PMID:12615979; plo1-T197V (amino_acid_mutation, Not assayed or wild type, microscopy) PMID:12615979
- pmo25 (mo25 family protein Pmo25): pmo25-35 (amino_acid_mutation, Not assayed or wild type, microscopy) PMID:16096637
- ppc89 (protein Ppc89): ppc89-3 (amino_acid_mutation, Not assayed or wild type, microscopy) PMID:39471327; ppc89-M(261-550) (partial_amino_acid_deletion, Not assayed or wild type, microscopy) PMID:38985524; ppc89-4 (amino_acid_mutation, Not assayed or wild type, microscopy) PMID:39471327; 1 more
- ppk11 (PAK-like kinase Ppk11): ppk11delta (deletion, microscopy) PMID:20826805
- rng2 (IQ motif containing GTPase activating protein): rng2delta (deletion, microscopy) PMID:9635188
- sid1 (PAK-like GC kinase Sid1): sid1-239 (amino_acid_mutation, Not assayed or wild type, microscopy) PMID:10805785
- sid2 (serine/threonine protein kinase (NDR family) Sid2): sid2-250 (amino_acid_mutation, Not assayed or wild type, microscopy) PMID:16096637; sid2-250 (amino_acid_mutation, Not assayed or wild type, microscopy) PMID:10805785; sid2-250 (amino_acid_mutation, Not assayed or wild type, microscopy) PMID:22119525; 6 more
- sid4 (SIN component scaffold protein Sid4): sid4-SA1 (amino_acid_mutation, Not assayed or wild type, microscopy) PMID:22119525; sid4-SA1 (amino_acid_mutation, Not assayed or wild type, microscopy) PMID:16775007; sid4-SA1 (amino_acid_mutation, Not assayed or wild type, microscopy) PMID:29742018; 3 more
- spg1 (GTPase Spg1): spg1-106 (amino_acid_mutation, Not assayed or wild type, microscopy) PMID:10805785; spg1-106 (amino_acid_mutation, Not assayed or wild type, microscopy) PMID:11950932
- tts1 (tetra-spanning protein 1): tts1delta (deletion, microscopy) PMID:25103238

Further genes annotated to more specific terms (13):
- alp14 (microtubule polymerase alp14)
- clp1 (Cdc14 family protein phosphatase Clp1)
- csc1 (FHA domain-containing protein)
- cut7 (kinesin-5 family plus-end directed microtubule motor, bimC subfamily Cut7)
- dnt1 (nucleolar protein Dnt1)
- etd1 (Spg1-binding protein Etd1)
- mis6 (centromere connector protein mis6)
- nuf2 (protein Nuf2)
- pab1 (serine/threonine protein phosphatase PP2A regulatory subunit B-55 Pab1)
- pkl1 (kinesin-14 family minus-end directed microtubule motor Pkl1)
- ppa3 (protein phosphatase type 2A)
- sal3 (karyopherin/importin beta family nuclear import signal receptor Sal3)
- sim4 (kinetochore protein sim4)
